seizures, benign familial neonatal, 1
Homo sapiens, GenCC gene-disease validity submissions

Identifier: MONDO:0007365

Genes (1):
- KCNQ2 (potassium voltage-gated channel subfamily Q member 2): definitive (autosomal dominant, G2P) PMID:9425895 PMID:9430594
